Organism: Homo sapiens
Source: Enrichr library Rare Diseases AutoRIF ARCHS4 Predictions
Set type: genes associated with a disease
Resource: https://amp.pharm.mssm.edu/geneshot/

Genes (200):
GMIP, GRAMD1A, PNPLA6, RELB, ABCD1, GAA, LYN, PML, FMNL1, METRNL, TNFRSF14, ARAP1, CXCL16, SRC, ELF4, ITGAX, NFKBIE, CTSB, SPSB1, ADGRE2, LILRB3, LILRB1, CHST15, CD14, PIM3,
TNFAIP2, TNFRSF1A, DNM2, TRAF1, FCGRT, CYTH1, HCLS1, LILRB2, TMBIM1, IL4R, OGFR, STX11, ARHGEF2, EMILIN2, STXBP2, DRAM1, PFKFB3, MSC, MX2, ACSL1, CCR5, ARHGAP31, TEP1, SIGLEC9, IRF5,
ADAM8, TYROBP, SUSD6, STK40, BCL3, RAB7B, GNAI2, SLC43A2, MVP, SH3BP1, NUCB1, N4BP1, CTSS, MAN2B1, CEBPB, CCR1, NPL, TAP1, IRAK2, PARP14, TMEM127, CTSZ, AP5B1, PPP1R18, ICAM1,
CD40, C5AR1, SOD2, RHOG, SIRPA, RIPK1, SBNO2, HLA-A, TNIP1, LAPTM5, SIGLEC1, TLR2, HCK, IL13RA1, TOM1, KHNYN, DHX58, LITAF, HELZ2, EHBP1L1, CD68, NFKB1, TRIM25, LAMP1, PARP10,
VASP, PLAUR, GRN, MAP2K3, FLVCR2, LILRB4, CTSH, MYO9B, FOSL2, CTDSP1, TBC1D2B, PARP12, GBP2, CCRL2, SPI1, PLEKHO2, NADK, LAP3, RPS6KA1, THEMIS2, GAK, SLC15A3, HLA-B, IFI30, CYBA,
SLAMF7, PLEKHM2, RAB35, EHD1, NINJ1, LRP10, TICAM1, PIK3AP1, IER3, TGFB1, AMPD3, ELL, STAT6, MOB3C, TLR8, MMP19, MGAT1, IL1RN, GPR84, TRIP10, TGOLN2, IFNGR2, C1QC, LGALS9, SPHK1,
LACTB, ZNF710, PTPN1, IGF2R, ARHGEF11, MAPKAPK2, PSAP, FURIN, OSCAR, CD274, ARHGAP27, TYMP, APOBR, AQP9, UNC93B1, C3AR1, CREG1, CD4, NFKB2, SDF4, SQOR, TCIRG1, WDR81, ZDHHC5, CHMP4B,
ZC3H12A, NCF2, PRKCD, PIK3R5, ZNFX1, SECTM1, SOCS3, PACSIN2, ANXA11, TLN1, GRINA, RAB5C, RXRA, RNF19B, ADORA2A, CSF1R, ISY1-RAB43, NOD2, IL10RA, PILRA, EFHD2, TNFRSF1B, HLA-E, CTSD, RAPGEF1

Set: Children's interstitial lung disease
